Gene set: PTN
Species: Homo sapiens
Database: Harmonizome dataset Pathway Commons Protein-Protein Interactions
Description: pleiotrophin.  (NCBI Entrez Gene Database, 5764)
Link: http://www.ncbi.nlm.nih.gov/gene/5764
Set type: interacting protein
Association: protein-protein associations from low-throughput or high-throughput protein-protein interaction data
Measurement: association by data aggregation

Genes (101):
ACTB, ALK, APOBEC3G, ARIH2, ARL15, ATP5F1C, ATRX, BAG6, BARD1, BCCIP, BCL2L1, BLOC1S1, BMI1, BTBD2, C11orf58, C7orf25, CAAP1, CACNB4, CAPZB, CDH10, CDK5RAP2, CGA, CHD3, COX6C, CRCT1,
CRELD1, CSTA, CTNNB1, CTTN, CYP2E1, DNAJB11, DUSP12, EIF3F, EVA1A, FASTKD4, FEZ1, FTL, GADD45A, GADD45G, GIPC2, GLYAT, GPD1, GPRASP2, GSDME, GSK3B, GSTP1, GTF2F1, HSPBAP1, ITSN2, KPNB1,
LAMA4, LUC7L2, MAD2L1BP, MKKS, MLLT3, MRPL44, MYCBP, NAP1L5, NCAN, NEK6, NUDT21, P4HB, PFDN1, PIAS4, PLXNB2, PMF1, PPP2CA, PSMB10, PSMD11, PSMD2, PTPRS, PTPRZ1, RACK1, RBM23, RIT1,
RPLP1, SAT1, SDC1, SDC2, SDC3, SDC4, SGSM2, SGTA, SLC25A36, SNCAIP, SPIN1, SRC, SSR1, STC2, SUPT7L, TAC3, TAF1D, TOMM20, TP53BP2, TSC22D1, TXNDC9, UBQLN1, UBQLN4, UTP3, WASHC3,
WFDC2
